microRNA set: Slc12a2
Species: Mus musculus
Database: miEAA, miRTarBase mature

microRNAs (15):
mmu-miR-466m-3p, mmu-miR-297a-5p, mmu-miR-466f-3p, mmu-miR-15a-5p, mmu-miR-703, mmu-miR-466i-3p, mmu-miR-568, mmu-miR-329-3p, mmu-miR-136-5p, mmu-miR-466o-3p, mmu-miR-297c-5p, mmu-miR-297b-5p, mmu-miR-362-3p, mmu-miR-324-3p, mmu-miR-664-3p
